Organism: Homo sapiens
Source: GenCC gene-disease validity submissions

Genes (1):
- CDC14A (cell division cycle 14A): limited (autosomal recessive, Ambry Genetics)

Disease: autosomal recessive nonsyndromic hearing loss 32
Identifier: MONDO:0012091
